DGIdb Drug Targets 2026
Organism: Homo sapiens
Source: Harmonizome
Sets of proteins targeted by drugs by data aggregation

MAPK13, MAPK14 (MAPK13-IN-1)
GPR119, TRPV1, TP53, GMNN, CYP2D6, CYP3A4 (OLVANIL)
NUAK2, NUAK1 (HTH-02-006)
RXFP1 (ML290)
KDM4E, KDM4A (ML324)
SIGMAR1 (BD-1047)
NGFR (LM11A-31)
RXRA, HPGD, NFE2L2, EHMT2 (DANTHRON)
NPC1, RAB9A, ATAD5 (CHEMBL:CHEMBL52884)
CHRM5 (ML380)
TARDBP, ESR1 (TRIADIMEFON; A racemate comprising equal amounts of (R)- and (S)-triadimefon. A fungicide used to control powdery mildew, rusts and other infections in many crops. (Chemical Entities of Biological Interest Ontology, CHEBI_9665))
GRIN2D, GRIN2C, GRIN2A, GRIN2B (L689560)
NFE2L2 (AZOSEMIDE; A sulfonamide that is benzenesulfonamide which is substituted at positions 2, 4, and 5 by chlorine, (2-thienylmethyl)amino and 1H-tetrazol-5-yl groups, respectively. It is a diuretic that has been used in the management of oedema and hypertension. (Chemical Entities of Biological Interest Ontology, CHEBI_31248))
KCNQ4 (ML213)
EDNRA (ATRASENTAN HYDROCHLORIDE)
CYP3A4, AR (TEBUCONAZOLE; A racemate composed of equimolar amounts of (R)- and (S)-tebuconazole. A fungicide effective against various smut and bunt diseases in cereals and other field crops. (Chemical Entities of Biological Interest Ontology, CHEBI_81781))
SLCO2B1, SLCO1B1 (SILYBIN B)
AR (METILDIGOXIN)
TPM3, NTRK1 (APAZIQUONE)
TRPC6 (ML9)
HTR2A, HTR2B, HTR2C, GMNN (SARPOGRELATE)
GABRA5 (L655708)
NR1H4 (GANODERIOL F)
KCNK17, KCNK16, KCNK2, TRPM3 (CHLOROFORM)
GPR55 (ML193)
CXCL8, RORC, NFE2L2, CYP3A4 (ALDRIN; An organochlorine compound resulting from the Diels-Alder reaction of hexachlorocyclopentadiene with norbornadiene. It was widely used as an insecticide before being banned in the 1970s as a persistent organic pollutant. (Chemical Entities of Biological Interest Ontology, CHEBI_2564))
TNFSF12 (BIIB-023)
TP53 (SAR-405838)
GABRA5 ([3H]L655708)
HTR4, CBX1, FEN1, CYP3A4 (ML 10302)
